positive regulation of miRNA-mediated gene silencing
Sus scrofa, Gene Ontology annotations

A process that activates or increases the frequency, rate or extent of gene silencing by a microRNA (miRNA).

Identifier: GO:2000637
Synonyms: positive regulation of gene silencing by miRNA; positive regulation of microRNA-mediated gene silencing
Parent terms: is a regulation of miRNA-mediated gene silencing; is a positive regulation of post-transcriptional gene silencing by RNA
Regulates: positively regulates miRNA-mediated post-transcriptional gene silencing
Child terms with annotated genes: positive regulation of miRNA processing (2)
Aspect: biological process
Evidence codes: IEA electronic annotation

Genes annotated directly: involved in, IEA (5):
FMR1, FXR1, PUM1, PUM2, TIAL1

Further genes annotated to more specific terms (2):
TGFB1, TRUB1
